# Mcm7

Organism: Mus musculus
Source: miEAA, miRTarBase mature

microRNAs (2):
mmu-miR-17-5p, mmu-miR-301b-3p
